Gene list: Endocrine cell:Pancreas
Species: Homo sapiens
Database: Enrichr library CellMarker Augmented 2021
Set type: marker genes of a cell type
Resource: http://biocc.hrbmu.edu.cn/CellMarker/

Genes (104):
- ABI2 (abl interactor 2)
- AGAP1 (ArfGAP with GTPase domain, ankyrin repeat and PH domain 1)
- APLP1 (amyloid beta precursor like protein 1)
- ARFGEF3 (ARFGEF family member 3)
- ARHGAP39 (Rho GTPase activating protein 39)
- ARNT2 (aryl hydrocarbon receptor nuclear translocator 2)
- ASPHD1 (aspartate beta-hydroxylase domain containing 1)
- ATP9A (ATPase phospholipid transporting 9A)
- B4GALNT1 (beta-1,4-N-acetyl-galactosaminyltransferase 1)
- BCAR1 (BCAR1 scaffold protein, Cas family member)
- BRSK2 (BR serine/threonine kinase 2)
- BSN (bassoon presynaptic cytomatrix protein)
- CAMK2N2 (calcium/calmodulin dependent protein kinase II inhibitor 2)
- CAP2 (cyclase associated actin cytoskeleton regulatory protein 2)
- CASKIN1 (CASK interacting protein 1)
- CBARP (CACN subunit beta associated regulatory protein)
- CDC42BPA (CDC42 binding protein kinase alpha)
- CDK5R2 (cyclin dependent kinase 5 regulatory subunit 2)
- CDR2L (cerebellar degeneration related protein 2 like)
- CERS1 (ceramide synthase 1)
- CHGB (chromogranin B)
- CKMT1B (creatine kinase, mitochondrial 1B)
- CLDN12 (claudin 12)
- CMTM4 (CKLF like MARVEL transmembrane domain containing 4)
- CPE (carboxypeptidase E)
- CSPG5 (chondroitin sulfate proteoglycan 5)
- DDAH1 (dimethylarginine dimethylaminohydrolase 1)
- DISP2 (dispatched RND transporter family member 2)
- EFNB3 (ephrin B3)
- ENAH (ENAH actin regulator)
- EPB41L1 (erythrocyte membrane protein band 4.1 like 1)
- EPB41L4B (erythrocyte membrane protein band 4.1 like 4B)
- FAT1 (FAT atypical cadherin 1)
- FAXC (failed axon connections homolog, metaxin like GST domain containing)
- GAREM1 (GRB2 associated regulator of MAPK1 subtype 1)
- GTF2IRD1 (GTF2I repeat domain containing 1)
- HACD3 (3-hydroxyacyl-CoA dehydratase 3)
- HPCA (hippocalcin)
- HS6ST3 (heparan sulfate 6-O-sulfotransferase 3)
- HSPA12A (heat shock protein family A (Hsp70) member 12A)
- KIAA1549 (KIAA1549)
- LARP6 (La ribonucleoprotein 6, translational regulator)
- LRP11 (LDL receptor related protein 11)
- LRP4 (LDL receptor related protein 4)
- LRRC49 (leucine rich repeat containing 49)
- LYPD6 (LY6/PLAUR domain containing 6)
- MAGI1 (membrane associated guanylate kinase, WW and PDZ domain containing 1)
- MAGI3 (membrane associated guanylate kinase, WW and PDZ domain containing 3)
- MAP1B (microtubule associated protein 1B)
- MAP2 (microtubule associated protein 2)
- MAPK8IP1 (mitogen-activated protein kinase 8 interacting protein 1)
- MAPK8IP2 (mitogen-activated protein kinase 8 interacting protein 2)
- MEIS3 (Meis homeobox 3)
- MID1 (midline 1)
- MTCL1 (microtubule crosslinking factor 1)
- NCKAP1 (NCK associated protein 1)
- NCS1 (neuronal calcium sensor 1)
- NDRG4 (NDRG family member 4)
- NMNAT2 (nicotinamide nucleotide adenylyltransferase 2)
- NOS1AP (nitric oxide synthase 1 adaptor protein)
- NR2F1 (nuclear receptor subfamily 2 group F member 1)
- OBSL1 (obscurin like cytoskeletal adaptor 1)
- ONECUT2 (one cut homeobox 2)
- PCDHAC2 (protocadherin alpha subfamily C, 2)
- PCLO (piccolo presynaptic cytomatrix protein)
- PLEKHH1 (pleckstrin homology, MyTH4 and FERM domain containing H1)
- PNMA2 (PNMA family member 2)
- PRKAA2 (protein kinase AMP-activated catalytic subunit alpha 2)
- PTK2 (protein tyrosine kinase 2)
- PTPN21 (protein tyrosine phosphatase non-receptor type 21)
- PTPRF (protein tyrosine phosphatase receptor type F)
- RASAL2 (RAS protein activator like 2)
- RBFOX2 (RNA binding fox-1 homolog 2)
- SCG2 (secretogranin II)
- SCRT1 (scratch family transcriptional repressor 1)
- SEZ6L2 (seizure related 6 homolog like 2)
- SLC30A8 (solute carrier family 30 member 8)
- SLC8A2 (solute carrier family 8 member A2)
- SNAP25 (synaptosome associated protein 25)
- SNAP91 (synaptosome associated protein 91)
- SPIRE2 (spire type actin nucleation factor 2)
- SPTBN2 (spectrin beta, non-erythrocytic 2)
- SRCIN1 (SRC kinase signaling inhibitor 1)
- SRRM3 (serine/arginine repetitive matrix 3)
- STXBP1 (syntaxin binding protein 1)
- STXBP5L (syntaxin binding protein 5L)
- SULT4A1 (sulfotransferase family 4A member 1)
- SYT1 (synaptotagmin 1)
- SYT13 (synaptotagmin 13)
- SYT7 (synaptotagmin 7)
- TEAD1 (TEA domain transcription factor 1)
- TENM3 (teneurin transmembrane protein 3)
- TJP1 (tight junction protein 1)
- TMEM132A (transmembrane protein 132A)
- TMEM151A (transmembrane protein 151A)
- TMEM59L (transmembrane protein 59 like)
- TRIM2 (tripartite motif containing 2)
- TTLL7 (tubulin tyrosine ligase like 7)
- TUBB3 (tubulin beta 3 class III)
- TYRO3 (TYRO3 protein tyrosine kinase)
- UNC13A (unc-13 homolog A)
- VGF (VGF nerve growth factor inducible)
- VWA5B2 (von Willebrand factor A domain containing 5B2)
- ZNRF3 (zinc and ring finger 3)
